Organism: Mus musculus
Source: Gene Ontology annotations
Aspect: biological process
Evidence codes: IDA direct assay

Genes annotated directly (1):
- Per2 (period circadian clock 2): involved in, IDA PMID:22767893

Further genes annotated to more specific terms (2):
Scaf4, Scaf8

GO term: negative regulation of termination of DNA-templated transcription
Any process that decreases the rate, frequency or extent of DNA-dependent transcription termination, the process in which transcription is completed; the formation of phosphodiester bonds ceases, the RNA-DNA hybrid dissociates, and RNA polymerase releases the DNA.
Identifier: GO:0060567
Synonyms: negative regulation of DNA-dependent transcription, termination; negative regulation of DNA-templated transcription, termination; negative regulation of termination of DNA-dependent transcription; negative regulation of transcription termination, DNA-dependent
Parent terms: is a regulation of termination of DNA-templated transcription; is a negative regulation of protein-containing complex disassembly; is a negative regulation of DNA-templated transcription
Regulates: negatively regulates DNA-templated transcription termination
Child terms with annotated genes: negative regulation of termination of RNA polymerase II transcription (2)
